Organism: Homo sapiens
Source: MSigDB 2026.2.Hs, KEGG legacy pathways

Members (188):
CCL4L2 CCL23 SHC3 GRK2 CCR4 PTK2 VAV3 CXCL16 GNG5 CCL3 CCL27 CCL3L3 RASGRP2 PPBP STAT3 GNG4 PTK2B PARD3 TIAM2 IKBKB STAT1 XCL1 CCR5 ITK CRKL
ADCY8 GNAI2 DOCK2 PLCB3 CXCL13 PIK3CB FOXO3 PIK3CG ADCY1 CCL21 JAK2 GNG11 ADCY2 CCR7 GRK1 NFKBIA CXCL6 RAF1 GNGT1 GNB2 CRK STAT5B PF4V1 STAT2 BCAR1
GRK7 CCL18 NRAS ADCY7 CX3CL1 ADCY9 PIK3R5 CCL24 XCR1 CCR1 GSK3B CCR10 TIAM1 GNAI1 RAP1B PLCB4 GNG2 CXCL8 CXCR4 CXCR2 GNB1 XCL2 CCL15 CCL7 CSK
PRKCZ MAPK1 PRKACA ARRB2 CCR3 RAC2 GNB4 PRKACB ADCY4 CXCL12 CXCR6 PRKACG GRK4 CXCL3 RELA GNB3 SHC2 MAPK3 RAP1A CXCL11 KRAS AKT1 IKBKG PRKCD HCK
CCL19 CCL20 PIK3R3 CDC42 GNG3 GRK5 VAV2 ADCY5 AKT3 CXCR5 AKT2 NFKBIB CCL17 PAK1 NFKB1 ADCY6 GRK3 PRKCB PREX1 CCL28 WASL CCL4 CXCL1 GNGT2 RHOA
GNG7 JAK3 NCF1 CXCL14 CXCR3 CHUK ELMO1 ROCK1 RAC1 CCR2 GNG8 CCL14 CCL22 CCL11 PIK3CA GRK6 CCL2 CXCL10 CCR8 PIK3R1 CXCL5 VAV1 CXCL2 GNG13 ARRB1
ROCK2 PRKX BRAF PIK3CD GNG12 GNG10 PF4 CCR9 SOS1 PLCB1 GSK3A GNB5 LYN WAS CXCR1 SOS2 CCL13 GNAI3 HRAS FGR PLCB2 MAP2K1 CCL25 CCL16 SHC1
CXCL9 CCL5 PXN CX3CR1 SHC4 CCL8 CCL1 PPBPP1 CCL26 CCR6 PIK3R2 ADCY3 GRB2

Gene set: KEGG_CHEMOKINE_SIGNALING_PATHWAY
Chemokine signaling pathway. Inflammatory immune response requires the recruitment of leukocytes to the site of inflammation upon foreign insult. Chemokines are small chemoattractant peptides that provide directional cues for the cell trafficking and thus are vital for protective host response. In addition, chemokines regulate plethora of biological processes of hematopoietic cells to lead cellular activation, differentiation and survival. The chemokine signal is transduced by chemokine receptors (G-protein coupled receptors) expressed on the immune cells. After receptor activation, the alpha- and beta-gamma-subunits of G protein dissociate to activate diverse downstream pathways resulting in cellular polarization and actin reorganization. Various members of small GTPases are involved in this process. Induction of nitric oxide and production of reactive oxygen species are as well regulated by chemokine signal via calcium mobilization and diacylglycerol production.
Exact source: hsa04062
